Organism: Homo sapiens
Source: Orphanet rare diseases and associated genes

Associated genes (1):
- ATP2B3 (ATPase plasma membrane Ca2+ transporting 3): disease-causing germline mutation(s)

Disease: X-linked non progressive cerebellar ataxia
X-linked non progressive cerebellar ataxia is a rare hereditary ataxia characterized by delayed early motor development, severe neonatal hypotonia, non-progressive ataxia and slow eye movements, presenting normal cognitive abilities and absence of pyramidal signs. Frequently patients also manifest intention tremor, mild dysphagia, and dysarthria. Brain MRI reveals global cerebellar atrophy with absence of other malformations or degenerations of the central and peripheral nervous systems.
Identifier: ORPHA:314978
Parent terms: is a X-linked cerebellar ataxia
